2',3'-cyclic-nucleotide 2'-phosphodiesterase activity
Bos taurus, Gene Ontology annotations

Catalysis of the reaction: nucleoside 2',3'-cyclic phosphate + H2O = nucleoside 3'-phosphate.

Identifier: GO:0008663
Parent terms: is a cyclic-nucleotide phosphodiesterase activity
Aspect: molecular function
Evidence codes: IBA biological aspect of ancestor

Genes annotated directly (1):
- ADPRM (ADP-ribose/CDP-alcohol diphosphatase, manganese dependent): enables, IBA
